Organism: Sus scrofa
Source: Gene Ontology annotations
Aspect: biological process
Evidence codes: IBA biological aspect of ancestor; IEA electronic annotation

Genes annotated directly (2):
- ANKH: involved in, IEA
- ENPP1 (ectonucleotide pyrophosphatase/phosphodiesterase 1): involved in, IBA; IEA

GO term: inorganic diphosphate transport
The directed movement of inorganic diphosphate into, out of or within a cell, or between cells, by means of some agent such as a transporter or pore.
Identifier: GO:0030505
Synonyms: inorganic pyrophosphate transport
Parent terms: is a inorganic anion transport
